REST (RE1 silencing transcription factor) (part 3 of 5)
Homo sapiens, TFLink, small- and large-scale evidence

Targets, continued:
IRAK1, IRAK1BP1, IRAK2, IRAK3, IRAK4, IREB2, IRF1, IRF2, IRF2BP1, IRF2BP2, IRF2BPL, IRF3, IRF4, IRF5, IRF6, IRF7, IRF8, IRF9, IRGM, IRGQ, IRS1, IRS2, IRX1, IRX2-DT, IRX3,
IRX5, ISCA1, ISCA2, ISCU, ISG15, ISG20, ISG20L2, ISL1, ISL2, ISLR, ISLR2, ISM1, ISM2, ISOC1, ISOC2, IST1, ISX, ISY1, ISYNA1, ITCH, ITFG1, ITFG2, ITGA1, ITGA10, ITGA11,
ITGA2, ITGA2B, ITGA3, ITGA4, ITGA5, ITGA6, ITGA7, ITGA9, ITGAE, ITGAL, ITGAM, ITGAV, ITGB1, ITGB1BP1, ITGB1BP2, ITGB2, ITGB3, ITGB3BP, ITGB4, ITGB5, ITGB7, ITGB8, ITGBL1, ITIH1, ITIH2,
ITIH3, ITIH4, ITIH5, ITK, ITLN2, ITM2A, ITM2B, ITM2C, ITPA, ITPK1, ITPKA, ITPKB, ITPKC, ITPR1, ITPR2, ITPR3, ITPRID2, ITPRIP, ITPRIPL1, ITPRIPL2, ITSN1, ITSN2, IVD, IVL, IVNS1ABP,
IWS1, IYD, IZUMO1, IZUMO1R, IZUMO4, JADE1, JADE2, JADE3, JAG1, JAG2, JAGN1, JAK1, JAK2, JAK3, JAKMIP1, JAKMIP2, JAKMIP3, JAM3, JAML, JARID2, JAZF1, JCHAIN, JDP2, JKAMP, JMJD1C,
JMJD4, JMJD6, JMJD7, JMJD8, JMY, JOSD1, JOSD2, JPH1, JPH2, JPH4, JPT1, JPT2, JRK, JRKL, JSRP1, JTB, JUN, JUNB, JUND, JUP, KALRN, KANK1, KANK2, KANK3, KANK4,
KANSL1, KANSL1L, KANSL2, KANSL3, KANTR, KARS1, KASH5, KAT14, KAT2A, KAT2B, KAT5, KAT6A, KAT6B, KAT7, KAT8, KATNA1, KATNAL1, KATNAL2, KATNB1, KATNBL1, KATNIP, KAZALD1, KAZN, KBTBD11, KBTBD2,
KBTBD3, KBTBD4, KBTBD6, KBTBD7, KBTBD8, KCMF1, KCNA1, KCNA2, KCNA3, KCNA5, KCNA6, KCNA7, KCNAB1, KCNAB2, KCNAB3, KCNB1, KCNB2, KCNC1, KCNC2, KCNC3, KCNC4, KCND1, KCND2, KCND3, KCNE2,
KCNE3, KCNE4, KCNE5, KCNF1, KCNG1, KCNG3, KCNG4, KCNH1, KCNH2, KCNH3, KCNH4, KCNH5, KCNH6, KCNH7, KCNH8, KCNIP2, KCNIP3, KCNIP4, KCNJ10, KCNJ11, KCNJ2, KCNJ3, KCNJ4, KCNJ5, KCNJ5-AS1,
KCNJ6, KCNJ8, KCNJ9, KCNK1, KCNK10, KCNK12, KCNK13, KCNK15, KCNK16, KCNK2, KCNK3, KCNK4, KCNK5, KCNK6, KCNK7, KCNK9, KCNMA1, KCNMB3, KCNMB4, KCNN1, KCNN2, KCNN3, KCNN4, KCNQ2, KCNQ3,
KCNQ4, KCNQ5, KCNS2, KCNS3, KCNT1, KCNT2, KCNV2, KCP, KCTD1, KCTD10, KCTD11, KCTD12, KCTD13, KCTD14, KCTD15, KCTD16, KCTD17, KCTD18, KCTD19, KCTD2, KCTD20, KCTD21, KCTD3, KCTD4, KCTD5,
KCTD6, KCTD7, KCTD8, KCTD9, KDELR1, KDELR2, KDELR3, KDF1, KDM1A, KDM1B, KDM2A, KDM2B, KDM3A, KDM3B, KDM4A, KDM4B, KDM4C, KDM4D, KDM5A, KDM5B, KDM5C, KDM5D, KDM6A, KDM6B, KDM7A,
KDM8, KDR, KDSR, KEAP1, KEL, KGD4, KHDC1, KHDC4, KHDRBS1, KHDRBS2, KHDRBS3, KHK, KHNYN, KHSRP, KIAA0040, KIAA0232, KIAA0319, KIAA0319L, KIAA0513, KIAA0586, KIAA0753, KIAA0825, KIAA0930, KIAA1143, KIAA1191,
KIAA1210, KIAA1217, KIAA1328, KIAA1549, KIAA1549L, KIAA1586, KIAA1614, KIAA1671, KIAA1755, KIAA1958, KIAA2012, KIAA2013, KICS2, KIDINS220, KIF11, KIF12, KIF13A, KIF13B, KIF14, KIF15, KIF16B, KIF17, KIF18A, KIF18B, KIF1A,
KIF1B, KIF1C, KIF20A, KIF20B, KIF21A, KIF21B, KIF22, KIF23, KIF26A, KIF26B, KIF27, KIF2A, KIF2C, KIF3A, KIF3B, KIF3C, KIF4A, KIF5A, KIF5B, KIF5C, KIF7, KIF9, KIFAP3, KIFBP, KIFC1,
KIFC2, KIFC3, KIN, KIR2DL4, KIRREL1, KIRREL2, KIRREL3, KISS1R, KIT, KITLG, KIZ, KLB, KLC1, KLC2, KLC4, KLF1, KLF10, KLF11, KLF13, KLF14, KLF15, KLF16, KLF2, KLF3, KLF4,
KLF5, KLF6, KLF7, KLF8, KLHDC1, KLHDC10, KLHDC2, KLHDC3, KLHDC4, KLHDC7A, KLHDC7B, KLHDC8A, KLHDC8B, KLHDC9, KLHL1, KLHL11, KLHL12, KLHL17, KLHL18, KLHL2, KLHL20, KLHL21, KLHL22, KLHL23, KLHL24,
KLHL25, KLHL26, KLHL27, KLHL28, KLHL29, KLHL3, KLHL32, KLHL35, KLHL36, KLHL4, KLHL40, KLHL42, KLHL5, KLHL6, KLHL7, KLHL8, KLHL9, KLK10, KLK12, KLK2, KLK3, KLKB1, KLLN, KLRD1, KLRG1,
KLRG2, KLRK1, KMO, KMT2A, KMT2B, KMT2C, KMT2D, KMT2E, KMT5A, KMT5B, KMT5C, KNCN, KNDC1, KNL1, KNOP1, KNSTRN, KNTC1, KPNA1, KPNA2, KPNA3, KPNA4, KPNA5, KPNA6, KPNA7, KPNB1,
KPTN, KRABD2, KRABD3, KRABD4, KRABD5, KRAS, KRCC1, KREMEN1, KREMEN2, KRI1, KRIT1, KRR1, KRT10, KRT10-AS1, KRT14, KRT15, KRT17, KRT18, KRT19, KRT2, KRT222, KRT23, KRT3, KRT32, KRT33A,
KRT4, KRT5, KRT7, KRT73, KRT79, KRT8, KRT80, KRT86, KRTAP10-4, KRTAP10-6, KRTAP11-1, KRTAP19-4, KRTAP19-7, KRTAP2-1, KRTAP2-3, KRTAP2-4, KRTAP21-2, KRTAP25-1, KRTAP4-1, KRTAP4-5, KRTAP4-7, KRTAP4-9, KRTAP5-1, KRTAP5-10, KRTAP5-2,
KRTAP5-5, KRTAP5-7, KRTAP7-1, KRTAP9-9, KRTCAP2, KRTCAP3, KRTDAP, KSR1, KSR2, KTI12, KTN1, KXD1, KY, KYAT1, KYAT3, KYNU, L1CAM, L1TD1, L2HGDH, L3HYPDH, L3MBTL1, L3MBTL2, L3MBTL3, LACC1, LACTB,
LACTB2, LACTBL1, LAD1, LAG3, LAGE3, LAIR1, LAMA2, LAMA3, LAMA4, LAMA5, LAMB1, LAMB2, LAMB3, LAMB4, LAMC1, LAMC2, LAMC3, LAMP1, LAMP2, LAMP3, LAMP5, LAMTOR1, LAMTOR2, LAMTOR3, LAMTOR4,
LAMTOR5, LANCL1, LANCL2, LAP3, LAPTM4A, LAPTM4B, LAPTM5, LARGE1, LARGE2, LARP1, LARP1B, LARP4, LARP4B, LARP6, LARP7, LARS1, LARS2, LAS1L, LASP1, LASP1NB, LAT2, LATS1, LATS2, LAX1, LAYN,
LBH, LBHD1, LBP, LBR, LBX2, LCA5, LCA5L, LCAT, LCE1E, LCK, LCLAT1, LCMT1, LCMT2, LCN12, LCN15, LCN2, LCN8, LCOR, LCORL, LCP1, LCP2, LCTL, LDAF1, LDAH, LDB1,
LDB3, LDHA, LDHB, LDHC, LDHD, LDLR, LDLRAD1, LDLRAD3, LDLRAD4, LDLRAP1, LDOC1, LEAP2, LECT2, LEF1, LEFTY1, LEFTY2, LEKR1, LEMD1, LEMD2, LEMD3, LENEP, LENG1, LENG8, LEO1, LEPR,
LEPROT, LEPROTL1, LETM1, LETM2, LETMD1, LFNG, LGALS1, LGALS12, LGALS13, LGALS3, LGALS3BP, LGALS4, LGALS8, LGALSL, LGI1, LGI2, LGI3, LGI4, LGMN, LGR4, LGR5, LGR6, LHB, LHFPL1, LHFPL2,
LHFPL3, LHFPL4, LHFPL5, LHFPL6, LHPP, LHX1, LHX2, LHX3, LHX4, LHX5, LHX9, LIAS, LIAT1, LIF, LIFR, LIG1, LIG3, LIG4, LILRA1, LILRA2, LILRA4, LILRB1, LILRB3, LILRB5, LIMA1,
LIMCH1, LIMD1, LIMD2, LIME1, LIMK1, LIMK2, LIMS1, LIMS2, LIN28A, LIN28B, LIN37, LIN52, LIN54, LIN7A, LIN7B, LIN7C, LIN9, LINC02694, LINC02898, LINC02961, LINC03040, LINGO1, LINGO2, LINGO4, LINS1,
LIPA, LIPE, LIPG, LIPH, LIPT1, LIPT2, LITAF, LITAFD, LIX1, LIX1L, LLGL1, LLGL2, LLPH, LMAN1, LMAN1L, LMAN2, LMAN2L, LMBR1, LMBR1L, LMBRD1, LMBRD2, LMCD1, LMF1, LMF2, LMLN,
LMNA, LMNB1, LMNB2, LMNTD1, LMNTD2, LMO1, LMO2, LMO4, LMO7, LMO7DN, LMOD1, LMTK1, LMTK2, LMTK3, LMX1A, LMX1B, LNP1, LNPEP, LNPK, LNX1, LNX2, LOC100505841, LOC102723971, LOC112694756, LOC400499,
LOC402624, LOC441493, LOC645967, LOC730098, LONP1, LONP2, LONRF1, LONRF3, LOX, LOXHD1, LOXL1, LOXL2, LOXL3, LOXL4, LPAR1, LPAR2, LPAR5, LPAR6, LPCAT1, LPCAT2, LPCAT3, LPCAT4, LPGAT1, LPIN1, LPIN2,
LPIN3, LPO, LPP, LPXN, LRAT, LRATD1, LRATD2, LRBA, LRCH1, LRCH2, LRCH3, LRCH4, LRCOL1, LRFN2, LRFN3, LRFN4, LRFN5, LRG1, LRGUK, LRIF1, LRIG1, LRIG2, LRIG3, LRIT2, LRMDA,
LRP1, LRP10, LRP11, LRP12, LRP1B, LRP2, LRP2BP, LRP3, LRP4, LRP5, LRP5L, LRP6, LRP8, LRPAP1, LRPPRC, LRR1, LRRC1, LRRC10B, LRRC14, LRRC14B, LRRC15, LRRC17, LRRC20, LRRC23, LRRC24,
LRRC25, LRRC26, LRRC27, LRRC28, LRRC30, LRRC32, LRRC34, LRRC36, LRRC37A3, LRRC37B, LRRC38, LRRC3B, LRRC3C, LRRC4, LRRC40, LRRC41, LRRC42, LRRC43, LRRC45, LRRC46, LRRC47, LRRC49, LRRC4B, LRRC4C, LRRC55,
LRRC56, LRRC57, LRRC58, LRRC59, LRRC61, LRRC63, LRRC7, LRRC71, LRRC73, LRRC74B, LRRC75A, LRRC75B, LRRC8A, LRRC8B, LRRC8C, LRRC8D, LRRC8E, LRRC9, LRRCC1, LRRD1, LRRFIP1, LRRFIP2, LRRIQ1, LRRIQ3, LRRK1,
LRRK2, LRRN1, LRRN2, LRRN3, LRRN4, LRRTM2, LRRTM3, LRRTM4, LRSAM1, LRTM1, LRTM2, LRTOMT, LRWD1, LSG1, LSM1, LSM10, LSM11, LSM12, LSM14A, LSM14B, LSM2, LSM3, LSM4, LSM5, LSM6,
LSM7, LSM8, LSMEM1, LSMEM2, LSP1, LSR, LSS, LST1, LTA, LTA4H, LTAP1, LTB4R, LTB4R2, LTBP1, LTBP2, LTBP3, LTBP4, LTBR, LTC4S, LTF, LTN1, LTO1, LTV1, LUC7L, LUC7L2,
LUC7L3, LURAP1, LURAP1L, LUZP1, LUZP2, LVRN, LXN, LY6D, LY6E, LY6G5B, LY6G5C, LY6G6D, LY6G6E, LY6G6F, LY6H, LY6K, LY6L, LY75, LY86, LY9, LYAR, LYL1, LYN, LYNX1, LYPD1,
LYPD2, LYPD3, LYPD4, LYPD5, LYPD6, LYPLA1, LYPLA2, LYPLAL1, LYRM1, LYRM2, LYRM4, LYRM7, LYRM9, LYSET, LYSMD1, LYSMD2, LYSMD3, LYSMD4, LYST, LYZ, LZIC, LZTFL1, LZTR1, LZTS1, LZTS2,
LZTS3, M6PR, MAB21L1, MAB21L2, MAB21L3, MAB21L4, MACC1, MACF1, MACIR, MACO1, MACROD1, MACROD2, MACROH2A1, MACROH2A2, MAD1L1, MAD2L1, MAD2L1BP, MAD2L2, MADCAM1, MADD, MAEA, MAEL, MAF, MAF1, MAFA,
MAFB, MAFF, MAFG, MAFK, MAG, MAGEA1, MAGEA10, MAGEA12, MAGEB2, MAGEB3, MAGED1, MAGED2, MAGEE1, MAGEF1, MAGEH1, MAGEL2, MAGI1, MAGI2, MAGI3, MAGIX, MAGOH, MAGOHB, MAGT1, MAIP1, MAJIN,
MAK, MAK16, MAL2, MALL, MALSU1, MALT1, MAMDC2, MAMDC4, MAML1, MAML2, MAML3, MAMLD1, MAMSTR, MAN1A1, MAN1A2, MAN1B1, MAN1C1, MAN2A1, MAN2A2, MAN2B1, MAN2B2, MAN2C1, MANBA, MANBAL, MANEA,
MANEAL, MANF, MANSC1, MAOA, MAP1A, MAP1B, MAP1LC3A, MAP1LC3B, MAP1LC3B2, MAP1LC3C, MAP1S, MAP2, MAP2K1, MAP2K2, MAP2K3, MAP2K4, MAP2K5, MAP2K6, MAP2K7, MAP3K1, MAP3K10, MAP3K11, MAP3K12, MAP3K13, MAP3K14,
MAP3K2, MAP3K20, MAP3K21, MAP3K3, MAP3K4, MAP3K5, MAP3K6, MAP3K7, MAP3K7CL, MAP3K8, MAP3K9, MAP4, MAP4K1, MAP4K2, MAP4K3, MAP4K4, MAP4K5, MAP6, MAP6D1, MAP7, MAP7D1, MAP7D2, MAP7D3, MAP9, MAPDA,
MAPK1, MAPK10, MAPK11, MAPK12, MAPK13, MAPK14, MAPK15, MAPK1IP1L, MAPK3, MAPK4, MAPK6, MAPK7, MAPK8, MAPK8IP1, MAPK8IP2, MAPK8IP3, MAPK9, MAPKAP1, MAPKAPK2, MAPKAPK3, MAPKAPK5, MAPKBP1, MAPRE1, MAPRE2, MAPRE3,
MAPT, MARCHF1, MARCHF10, MARCHF11, MARCHF2, MARCHF3, MARCHF4, MARCHF5, MARCHF6, MARCHF7, MARCHF8, MARCHF9, MARCKS, MARCKSL1, MARF1, MARK1, MARK2, MARK3, MARK4, MARS1, MARS2, MARVELD1, MARVELD2, MARVELD3, MAS1L,
MASP1, MASP2, MAST1, MAST2, MAST3, MAST4, MASTL, MAT1A, MAT2A, MAT2B, MATCAP1, MATCAP2, MATK, MATN1, MATN2, MATN3, MATR3, MAU2, MAVS, MAX, MAZ, MB, MB21D2, MBD1, MBD2,
MBD3, MBD3L1, MBD4, MBD5, MBD6, MBIP, MBL2, MBLAC1, MBLAC2, MBNL1, MBNL2, MBNL3, MBOAT1, MBOAT2, MBOAT7, MBP, MBTD1, MBTPS1, MBTPS2, MC1R, MC3R, MC4R, MC5R, MCAM, MCAT,
MCC, MCCC1, MCCC2, MCEE, MCEMP1, MCF2L, MCF2L2, MCFD2, MCHR1, MCIDAS, MCL1, MCM10, MCM2, MCM3, MCM3AP, MCM4, MCM5, MCM6, MCM7, MCM8, MCM9, MCMBP, MCMDC2, MCOLN1, MCOLN2,
MCOLN3, MCPH1, MCRIP1, MCRIP2, MCRS1, MCTP1, MCTP2, MCTS1, MCU, MCUB, MCUR1, MDC1, MDFI, MDFIC, MDGA1, MDGA2, MDH1, MDH1B, MDH2, MDK, MDM2, MDM4, MDN1, MDP1, MDS2,
ME1, ME2, ME3, MEA1, MEAF6, MEAK7, MECOM, MECP2, MECR, MED1, MED10, MED11, MED12, MED12L, MED13, MED13L, MED14, MED15, MED16, MED17, MED18, MED19, MED20, MED21, MED22,
MED23, MED24, MED25, MED26, MED27, MED28, MED29, MED30, MED31, MED4, MED6, MED7, MED8, MED9, MEF2A, MEF2B, MEF2C, MEF2D, MEFV, MEGF10, MEGF11, MEGF6, MEGF8, MEGF9, MEI1,
MEIG1, MEIOB, MEIOC, MEIOSIN, MEIS1, MEIS2, MEIS3, MELK, MELTF, MEMO1, MEN1, MEP1B, MEPCE, MERTK, MESD, MESP1, MESP2, MEST, MET, METAP1, METAP1D, METAP2, METRN, METRNL, METTL1,
METTL13, METTL14, METTL15, METTL16, METTL17, METTL18, METTL21A, METTL22, METTL23, METTL25, METTL25B, METTL26, METTL27, METTL2A, METTL2B, METTL3, METTL4, METTL5, METTL6, METTL8, METTL9, MEX3A, MEX3B, MEX3C, MEX3D,
MFAP1, MFAP2, MFAP3, MFAP3L, MFAP4, MFF, MFGE8, MFHAS1, MFN1, MFN2, MFNG, MFRP, MFSD1, MFSD11, MFSD12, MFSD2A, MFSD2B, MFSD6, MFSD8, MGA, MGAM, MGARP, MGAT1, MGAT2, MGAT3,
MGAT4A, MGAT4B, MGAT4C, MGAT5, MGAT5B, MGLL, MGME1, MGMT, MGP, MGRN1, MGST2, MGST3, MIA2, MIA3, MIB1, MIB2, MICAL1, MICAL2, MICAL3, MICALL1, MICALL2, MICB, MICOS10, MICOS10-NBL1, MICOS13,
MICU1, MICU2, MICU3, MID1, MID1IP1, MID2, MIDEAS, MIDN, MIEF1, MIEF2, MIEN1, MIER1, MIER2, MIER3, MIF, MIF4GD, MIGA1, MIGA2, MIIP, MILR1, MIMS1, MIMS2, MINAR1, MINDY1, MINDY2,
MINDY3, MINDY4, MINK1, MINPP1, MIOS, MIOX, MIPEP, MIPOL1, MIR1915HG, MIR9-1HG, MIS12, MIS18A, MIS18BP1, MISFA, MISO1, MISP, MISP3, MITD1, MITF, MIX23, MIXL1, MKI67, MKKS, MKLN1, MKNK1,
MKNK2, MKRN1, MKRN2, MKRN2OS, MKRN3, MKS1, MKX, MLC1, MLEC, MLF1, MLF2, MLH1, MLH3, MLKL, MLLT1, MLLT10, MLLT11, MLLT3, MLLT6, MLPH, MLST8, MLX, MLXIP, MLXIPL, MLYCD,
MMAA, MMAB, MMACHC, MMADHC, MMD, MMD2, MME, MMEL1, MMP10, MMP11, MMP14, MMP15, MMP16, MMP17, MMP19, MMP2, MMP20, MMP23B, MMP24, MMP24OS, MMP25, MMP28, MMP9, MMRN1, MMRN2,
MMS19, MMS22L, MMUT, MN1, MNAT1, MND1, MNDA, MNMIP1, MNS1, MNT, MNX1, MOAP1, MOB1A, MOB1B, MOB2, MOB3A, MOB3B, MOB3C, MOB4, MOCOS, MOCS1, MOCS2, MOCS3, MOG, MOGAT1,
MOGAT3, MOGS, MOK, MON1A, MON1B, MON2, MORC1, MORC2, MORC3, MORC4, MORF4L1, MORF4L2, MORN1, MORN2, MORN3, MORN4, MORN5, MOSMO, MOSPD1, MOSPD2, MOSPD3, MOV10, MOV10L1, MOXD1, MPC1,
MPC2, MPDU1, MPDZ, MPG, MPHOSPH10, MPHOSPH6, MPHOSPH8, MPHOSPH9, MPI, MPIG6B, MPLKIP, MPND, MPO, MPP1, MPP2, MPP3, MPP4, MPP7, MPPE1, MPPED1, MPPED2, MPRIP, MPST, MPV17, MPV17L,
MPV17L2, MPZ, MPZL1, MPZL2, MPZL3, MR1, MRAP, MRAP2, MRAS, MRC2, MRE11, MREG, MRFAP1, MRFAP1L1, MRGBP, MRGPRF, MRGPRX3, MRGPRX4, MRI1, MRM1, MRM2, MRM3, MRNIP, MRO, MROH1,
MROH2B, MROH5, MROH6, MROH7, MROH8, MRPL1, MRPL10, MRPL11, MRPL12, MRPL13, MRPL14, MRPL15, MRPL16, MRPL17, MRPL18, MRPL19, MRPL2, MRPL20, MRPL21, MRPL22, MRPL24, MRPL27, MRPL28, MRPL3, MRPL30,
MRPL32, MRPL33, MRPL34, MRPL35, MRPL36, MRPL37, MRPL38, MRPL39, MRPL4, MRPL40, MRPL41, MRPL42, MRPL43, MRPL44, MRPL45, MRPL46, MRPL47, MRPL48, MRPL49, MRPL50, MRPL51, MRPL52, MRPL53, MRPL54, MRPL55,
MRPL57, MRPL58, MRPL9, MRPS10, MRPS11, MRPS12, MRPS14, MRPS15, MRPS16, MRPS17, MRPS18A, MRPS18B, MRPS18C, MRPS2, MRPS21, MRPS22, MRPS23, MRPS24, MRPS25, MRPS26, MRPS27, MRPS28, MRPS30, MRPS31, MRPS33,
MRPS34, MRPS35, MRPS5, MRPS6, MRPS7, MRPS9, MRRF, MRS2, MRTFA, MRTFB, MRTO4, MS4A1, MS4A14, MS4A3, MS4A6E, MS4A7, MSANTD1, MSANTD2, MSANTD3, MSANTD4, MSC, MSH2, MSH3, MSH4, MSH5,
MSH6, MSI1, MSI2, MSL1, MSL2, MSL3, MSLNL, MSMB, MSMO1, MSMP, MSN, MSRA, MSRB1, MSRB2, MSRB3, MST1, MST1R, MSTO1, MSX1, MSX2, MT-ATP6, MT-ATP8, MT-CO1, MT-CO2, MT-CO3,
MT-CYB, MT-ND1, MT-ND2, MT-ND3, MT-ND4, MT-ND4L, MT-ND5, MT-ND6, MT1A, MT1E, MT1F, MT1G, MT1H, MT1X, MT2A, MTA1, MTA2, MTA3, MTAP, MTARC1, MTARC2, MTBP, MTCH1, MTCH2, MTCL1,
MTCL2, MTCL3, MTCP1, MTDH, MTERF1, MTERF2, MTERF3, MTERF4, MTF1, MTF2, MTFMT, MTFP1, MTFR1, MTFR1L, MTFR2, MTG1, MTG2, MTHFD1, MTHFD1L, MTHFD2, MTHFD2L, MTHFR, MTHFS, MTHFSD, MTIF2,
MTIF3, MTLN, MTM1, MTMR1, MTMR10, MTMR11, MTMR12, MTMR14, MTMR2, MTMR3, MTMR4, MTMR7, MTMR8, MTMR9, MTNAP1, MTNR1B, MTO1, MTOR, MTPAP, MTPN, MTR, MTRES1, MTREX, MTRF1, MTRF1L,
MTRFR, MTRNR2L1, MTRR, MTSS1, MTSS2, MTTP, MTURN, MTUS1, MTUS2, MTX1, MTX2, MTX3, MUC1, MUC12, MUC17, MUC2, MUC20, MUC21, MUC3A, MUC5AC, MUC5B, MUC6, MUC7, MUCL1, MUCL3,
MUL1, MUS81, MUSK, MUTYH, MVB12A, MVB12B, MVD, MVK, MVP, MX1, MX2, MXD1, MXD3, MXD4, MXI1, MXRA5, MXRA7, MXRA8, MYADM, MYB, MYBBP1A, MYBL1, MYBL2, MYBPC1, MYBPC2,
MYBPH, MYBPHL, MYC, MYCBP, MYCBP2, MYCBPAP, MYCL, MYCN, MYCT1, MYD88, MYDGF, MYEF2, MYEOV, MYG1, MYH10, MYH11, MYH13, MYH14, MYH7, MYH9, MYL10, MYL11, MYL12A, MYL12B, MYL3,
MYL4, MYL5, MYL6, MYL6B, MYLIP, MYLK, MYLK2, MYLK3, MYLK4, MYMK, MYNN, MYO10, MYO15A, MYO15B, MYO18A, MYO18B, MYO19, MYO1A, MYO1B, MYO1C, MYO1D, MYO1E, MYO1F, MYO1G, MYO3A,
MYO3B, MYO5A, MYO5B, MYO5C, MYO6, MYO7A, MYO9A, MYO9B, MYOCD, MYOCOS, MYOF, MYOM1, MYOM2, MYOM3, MYORG, MYOZ1, MYOZ3, MYPN, MYPOP, MYRF, MYRFL, MYRIP, MYSM1, MYT1, MYT1L,
MYZAP, MZB1, MZF1, MZT1, MZT2A, MZT2B, N4BP1, N4BP2, N4BP2L1, N4BP2L2, N4BP3, NAA10, NAA15, NAA16, NAA20, NAA25, NAA30, NAA35, NAA38, NAA40, NAA50, NAA60, NAA80, NAAA, NAALADL2,
NAB1, NAB2, NABP1, NABP2, NACA, NACAD, NACC1, NACC2, NADK, NADK2, NADSYN1, NAE1, NAF1, NAGA, NAGK, NAGLU, NAGPA, NAGS, NAIF1, NALCN, NALF1, NALF2, NAMPT, NANOG, NANOS1,
NANOS3, NANP, NANS, NAP1L1, NAP1L2, NAP1L3, NAP1L4, NAP1L5, NAP1L6P, NAPA, NAPB, NAPEPLD, NAPG, NAPRT, NAPSA, NARF, NARS1, NARS2, NASP, NAT1, NAT10, NAT14, NAT16, NAT2, NAT9,
NATD1, NAV1, NAV2, NAV3, NAXD, NAXE, NBAS, NBDY, NBEA, NBEAL1, NBEAL2, NBL1, NBN, NBPF1, NBPF11, NBPF12, NBPF14, NBPF15, NBPF19, NBPF3, NBPF9, NBR1, NCALD, NCAM1, NCAM2,
NCAN, NCAPD2, NCAPD3, NCAPG, NCAPG2, NCAPH, NCAPH2, NCBP1, NCBP2, NCBP2AS2, NCBP2L, NCBP3, NCCRP1, NCDN, NCEH1, NCF2, NCF4, NCK1, NCK2, NCKAP1, NCKAP1L, NCKAP5, NCKAP5L, NCKIPSD, NCLN,
NCMAP, NCOA1, NCOA2, NCOA3, NCOA4, NCOA5, NCOA6, NCOA7, NCOR1, NCOR2, NCR1, NCR2, NCR3, NCR3LG1, NCS1, NCSTN, NDC1, NDC80, NDE1, NDEL1, NDFIP1, NDFIP2, NDN, NDNF, NDOR1,
NDP, NDRG1, NDRG2, NDRG3, NDRG4, NDST1, NDST2, NDST3, NDST4, NDUFA1, NDUFA10, NDUFA11, NDUFA12, NDUFA13, NDUFA2, NDUFA3, NDUFA5, NDUFA6, NDUFA7, NDUFA8, NDUFA9, NDUFAB1, NDUFAF1, NDUFAF2, NDUFAF3,
NDUFAF4, NDUFAF5, NDUFAF6, NDUFAF7, NDUFAF8, NDUFB1, NDUFB10, NDUFB11, NDUFB2, NDUFB3, NDUFB4, NDUFB5, NDUFB6, NDUFB7, NDUFB8, NDUFB9, NDUFC1, NDUFC2, NDUFC2-KCTD14, NDUFS1, NDUFS2, NDUFS3, NDUFS4, NDUFS5, NDUFS6,
NDUFS7, NDUFS8, NDUFV1, NDUFV2, NDUFV3, NEB, NEBL, NECAB2, NECAB3, NECAP1, NECAP2, NECTIN1, NECTIN2, NECTIN3, NECTIN4, NEDD1, NEDD4, NEDD4L, NEDD8, NEDD8-MDP1, NEDD9, NEFH, NEFL, NEFM, NEGR1,
NEIL1, NEIL2, NEIL3, NEK1, NEK10, NEK11, NEK2, NEK3, NEK4, NEK5, NEK6, NEK7, NEK8, NEK9, NELFA, NELFB, NELFCD, NELFE, NELL1, NELL2, NEMF, NEMP1, NEMP2, NENF, NEO1,
NES, NET1, NETO1, NETO2, NEU1, NEU3, NEU4, NEURL1, NEURL1B, NEURL2, NEURL3, NEURL4, NEUROD1, NEUROD4, NEUROG1, NEUROG2, NEXMIF, NEXN, NF1, NF2, NFAM1, NFASC, NFAT5, NFATC1, NFATC2,
NFATC2IP, NFATC3, NFATC4, NFE2, NFE2L1, NFE2L2, NFE2L3, NFIA, NFIB, NFIC, NFIL3, NFIX, NFKB1, NFKB2, NFKBIA, NFKBIB, NFKBID, NFKBIE, NFKBIL1, NFKBIZ, NFRKB, NFS1, NFU1, NFX1, NFXL1,
NFYA, NFYB, NFYC, NGDN, NGEF, NGF, NGFR, NGLY1, NGRN, NHEJ1, NHERF1, NHERF2, NHLRC1, NHLRC2, NHLRC3, NHLRC4, NHP2, NHS, NHSL1, NHSL2, NHSL3, NIBAN1, NIBAN2, NIBAN3, NICN1,
NICOL1, NID1, NID2, NIF3L1, NIFK, NIM1K, NIN, NINJ1, NINJ2, NINL, NIP7, NIPA1, NIPA2, NIPAL1, NIPAL2, NIPAL3, NIPBL, NIPSNAP1, NIPSNAP2, NIPSNAP3A, NIPSNAP3B, NISCH, NIT1, NIT2, NKAIN1,
NKAIN2, NKAIN3, NKAIN4, NKAP, NKAPD1, NKD1, NKD2, NKG7, NKIRAS1, NKIRAS2, NKPD1, NKRF, NKTR, NKX1-1, NKX1-2, NKX2-2, NKX3-1, NKX3-2, NKX6-1, NLE1, NLGN1, NLGN2, NLGN3, NLGN4X, NLK,
NLN, NLRC4, NLRC5, NLRP1, NLRP12, NLRP14, NLRP3, NLRP6, NLRX1, NMB, NMBR, NMD3, NME1, NME2, NME3, NME4, NME5, NME6, NME7, NME9, NMNAT1, NMNAT2, NMRAL1, NMRK1, NMRK2,
NMS, NMT1, NMT2, NMU, NMUR1, NNAT, NNMT, NNT, NOA1, NOAZFP, NOB1, NOC2L, NOC3L, NOC4L, NOCT, NOD1, NOD2, NOG, NOL10, NOL11, NOL12, NOL3, NOL4, NOL4L, NOL6,
NOL7, NOL8, NOL9, NOLC1, NOM1, NONO, NOP10, NOP14, NOP16, NOP2, NOP53, NOP56, NOP58, NOP9, NOPCHAP1, NOS1, NOS1AP, NOS2, NOS3, NOSIP, NOSTRIN, NOTCH1, NOTCH2NLA, NOTCH3, NOTCH4,
NOTUM, NOVA1, NOVA2, NOX1, NOX4, NOX5, NOXA1, NOXO1, NPAS1, NPAS2, NPAS3, NPAS4, NPAT, NPB, NPBWR1, NPC1, NPC1L1, NPC2, NPDC1, NPEPPS, NPFF, NPHP1, NPHP3, NPHP4, NPHS1,
NPIPB2, NPL, NPLOC4, NPM1, NPM2, NPM3, NPNT, NPPA, NPPB, NPPC, NPR1, NPR2, NPR3, NPRL2, NPRL3, NPTN, NPTX1, NPTX2, NPTXR, NPW, NPY1R, NPY2R, NQO1, NQO2, NR0B1,
NR0B2, NR1D1, NR1D2, NR1H2, NR1H3, NR1H4, NR1I3, NR2C1, NR2C2, NR2C2AP, NR2E1, NR2E3, NR2F1, NR2F2, NR2F6, NR3C1, NR3C2, NR4A1, NR4A2, NR4A3, NR5A1, NR5A2, NR6A1, NRARP, NRAS,
NRBF2, NRBP1, NRBP2, NRCAM, NRDC, NRDE2, NREP, NRF1, NRG1, NRG2, NRG3, NRG4, NRGN, NRIP1, NRIP2, NRIP3, NRL, NRM, NRN1, NRN1L, NRP1, NRP2, NRROS, NRSN1, NRSN2,
NRTN, NRXN1, NRXN2, NRXN3, NSA2, NSD1, NSD2, NSD3, NSDHL, NSF, NSFL1C, NSG1, NSG2, NSL1, NSMAF, NSMCE1, NSMCE2, NSMCE3, NSMCE4A, NSMF, NSRP1, NSUN2, NSUN3, NSUN4, NSUN5,
NSUN6, NSUN7, NT5C, NT5C1A, NT5C2, NT5C3A, NT5C3B, NT5DC1, NT5DC2, NT5DC3, NT5DC4, NT5E, NT5M, NTAN1, NTAQ1, NTF3, NTF4, NTHL1, NTM, NTMT1, NTMT2, NTN1, NTN3, NTN4, NTNG1,
NTNG2, NTPCR, NTRK1, NTRK2, NTRK3, NTS, NTSR1, NTSR2, NUAK1, NUAK2, NUB1, NUBP1, NUBP2, NUBPL, NUCB1, NUCB2, NUCKS1, NUCLEOLIN, NUDC, NUDCD1, NUDCD2, NUDCD3, NUDT1, NUDT10, NUDT11,
NUDT12, NUDT13, NUDT14, NUDT15, NUDT16, NUDT16L1, NUDT17, NUDT18, NUDT19, NUDT2, NUDT21, NUDT22, NUDT3, NUDT4, NUDT4B, NUDT5, NUDT6, NUDT7, NUDT8, NUDT9, NUF2, NUFIP1, NUFIP2, NUGGC, NUMA1,
NUMB, NUMBL, NUP107, NUP133, NUP153, NUP155, NUP160, NUP188, NUP205, NUP210, NUP214, NUP35, NUP37, NUP42, NUP43, NUP50, NUP54, NUP58, NUP62, NUP62CL, NUP85, NUP88, NUP93, NUP98, NUPR1,
NUS1, NUSAP1, NUTF2, NUTM1, NVL, NWD1, NXF1, NXN, NXNL1, NXNL2, NXPE3, NXPH1, NXPH3, NXPH4, NXT1, NXT2, NYAP1, NYAP2, NYNRIN, OAF, OARD1, OAS1, OAS2, OAS3, OASL,
OAT, OAZ1, OAZ2, OAZ3, OBI1, OBSCN, OBSCN-AS1, OBSL1, OCC1, OCEL1, OCIAD1, OCIAD2, OCLN, OCRL, ODAD1, ODAD2, ODAD3, ODAD4, ODAPH, ODC1, ODF2, ODF2L, ODR4, OFD1, OGA,
OGDH, OGDHL, OGFOD1, OGFOD2, OGFOD3, OGFR, OGFRL1, OGG1, OGT, OIP5, OLA1, OLFM1, OLFM2, OLFM3, OLFML2A, OLFML2B, OLFML3, OLIG2, OLR1, OMA1, OMG, OMP, ONECUT1, ONECUT2, OOEP,
OOSP4A, OPA1, OPA3, OPCML, OPHN1, OPLAH, OPN3, OPN5, OPRD1, OPRL1, OPRM1, OPTC, OPTN, OR10A4, OR10D3, OR10G9, OR13G1, OR1E1, OR1E2, OR1I1, OR1N2, OR2AG2, OR2AT4, OR2C3, OR2M4,
OR2V2, OR2Z1, OR4D1, OR4D2, OR4F15, OR4X2, OR51B4, OR51B5, OR51D1, OR51E1, OR51I2, OR52A1, OR52E5, OR5A2, OR5AK2, OR5B21, OR5H2, OR6J1, OR8A1, OR8D1, OR9I1, OR9Q1, ORAI1, ORAI2, ORAI3,
ORC1, ORC2, ORC3, ORC4, ORC5, ORC6, ORM1, ORMDL1, ORMDL2, ORMDL3, OS9, OSBP, OSBP2, OSBPL10, OSBPL11, OSBPL1A, OSBPL2, OSBPL3, OSBPL5, OSBPL6, OSBPL7, OSBPL8, OSBPL9, OSCAR, OSCP1,
OSER1, OSGEP, OSGEPL1, OSGIN1, OSGIN2, OSM, OSMR, OSR1, OSR2, OST4, OSTC, OSTF1, OSTM1, OTOA, OTOF, OTOP2, OTP, OTUB1, OTUB2, OTUD1, OTUD3, OTUD4, OTUD5, OTUD6B, OTUD7A,
OTUD7B, OTULIN, OTULINL, OTX1, OVCA2, OVCH1, OVGP1, OVOL3, OXA1L, OXCT1, OXLD1, OXNAD1, OXR1, OXSM, OXSR1, OXT, OXTR, P2RX1, P2RX4, P2RX5, P2RX6, P2RX7, P2RY1, P2RY11, P2RY2,
P2RY6, P2RY8, P3H1, P3H2, P3H3, P3H4, P3R3URF, P3R3URF-PIK3R3, P4HA1, P4HA2, P4HA3, P4HB, P4HTM, PA2G4, PAAF1, PAAT, PABIR1, PABIR2, PABIR3, PABPC1, PABPC1L, PABPC4, PABPN1, PABPN1L, PACC1,
PACRG, PACRGL, PACS1, PACS2, PACSIN1, PACSIN2, PACSIN3, PADI2, PADI4, PAF1, PAFAH1B1, PAFAH1B2, PAFAH1B3, PAFAH2, PAG1, PAGE4, PAGE5, PAGR1, PAH, PAICS, PAIP1, PAIP2, PAIP2B, PAK1, PAK1IP1,
PAK2, PAK3, PAK4, PAK5, PAK6, PALB2, PALD1, PALLD, PALM, PALM2AKAP2, PALM3, PALMD, PALS1, PALS2, PAM, PAM16, PAMR1, PAN2, PAN3, PANK1, PANK2, PANK3, PANK4, PANO1, PANX1,
PANX2, PAOX, PAPLN, PAPOLA, PAPOLG, PAPPA, PAPSS1, PAPSS2, PAQR3, PAQR4, PAQR6, PAQR7, PAQR8, PAQR9, PARD3, PARD3B, PARD6A, PARD6B, PARG, PARK7, PARL, PARM1, PARN, PARP1, PARP10,
PARP11, PARP12, PARP14, PARP15, PARP16, PARP2, PARP3, PARP4, PARP6, PARP8, PARP9, PARPBP, PARS2, PARVA, PARVB, PARVG, PASD1, PASK, PATE2, PATJ, PATL1, PATL2, PATZ1, PAWR, PAX4,
PAX5, PAX6, PAX8, PAX9, PAXBP1, PAXIP1, PAXX, PBDC1, PBK, PBLD, PBRM1, PBX1, PBX2, PBX3, PBX4, PBXIP1, PC, PCBD1, PCBD2, PCBP1, PCBP2, PCBP3, PCBP4, PCCA, PCCB,
PCDH1, PCDH10, PCDH12, PCDH17, PCDH18, PCDH19, PCDH7, PCDH8, PCDH9, PCDHA1, PCDHA10, PCDHA11, PCDHA12, PCDHA13, PCDHA2, PCDHA5, PCDHA7, PCDHA8, PCDHAC1, PCDHAC2, PCDHB13, PCDHB15, PCDHB16, PCDHB2, PCDHB7,
PCDHB9, PCDHGA10, PCDHGA11, PCDHGA12, PCDHGA2, PCDHGA3, PCDHGA7, PCDHGA8, PCDHGA9, PCDHGB1, PCDHGB2, PCDHGB3, PCDHGB6, PCDHGB7, PCDHGC3, PCDHGC4, PCDHGC5, PCED1A, PCED1B, PCF11, PCGF1, PCGF2, PCGF3, PCGF5, PCGF6,
PCID2, PCIF1, PCK1, PCK2, PCLAF, PCLO, PCM1, PCMT1, PCMTD1, PCMTD2, PCNA, PCNP, PCNT, PCNX1, PCNX2, PCNX3, PCNX4, PCOLCE, PCOLCE2, PCP4, PCSK1, PCSK1N, PCSK2, PCSK4, PCSK5,
PCSK6, PCSK7, PCSK9, PCTP, PCYOX1, PCYOX1L, PCYT1A, PCYT1B, PCYT2, PDAP1, PDCD1, PDCD10, PDCD11, PDCD1LG2, PDCD2, PDCD2L, PDCD4, PDCD5, PDCD6, PDCD6IP, PDCD7, PDCL, PDCL3, PDE10A, PDE11A,
PDE12, PDE1B, PDE1C, PDE2A, PDE3A, PDE3B, PDE4A, PDE4B, PDE4C, PDE4D, PDE5A, PDE6B, PDE6D, PDE6G, PDE7A, PDE7B, PDE8A, PDE9A, PDF, PDGFA, PDGFB, PDGFC, PDGFD, PDGFRA, PDGFRB,
PDHA1, PDHA2, PDHB, PDHX, PDIA3, PDIA4, PDIA5, PDIA6, PDIK1L, PDK1, PDK2, PDK3, PDK4, PDLIM1, PDLIM2, PDLIM3, PDLIM4, PDLIM5, PDLIM7, PDP1, PDP2, PDPK1, PDPR, PDRG1, PDS5A,
PDS5B, PDSS1, PDSS2, PDX1, PDXDC1, PDXK, PDXP, PDYN, PDZD11, PDZD2, PDZD4, PDZD7, PDZD8, PDZD9, PDZK1, PDZK1IP1, PDZRN3, PDZRN4, PEA15, PEAK1, PEAK3, PEAR1, PEBP1, PEBP4, PECR,
PEDS1, PEDS1-UBE2V1, PEF1, PEG10, PEG3, PELI1, PELI2, PELI3, PELO, PELP1, PEMT, PENK, PEPD, PER1, PER2, PER3, PERCC1, PERM1, PERP, PES1, PET100, PET117, PEX1, PEX10, PEX11A,
PEX11B, PEX11G, PEX12, PEX13, PEX14, PEX16, PEX19, PEX2, PEX26, PEX3, PEX39, PEX5, PEX5L, PEX6, PEX7, PFAS, PFDN1, PFDN2, PFDN4, PFDN5, PFDN6, PFKFB1, PFKFB2, PFKFB3, PFKFB4,
PFKL, PFKM, PFKP, PFN1, PFN2, PFN3, PFN4, PGAM1, PGAM2, PGAM5, PGAP1, PGAP2, PGAP3, PGAP4, PGAP6, PGBD1, PGBD2, PGBD3, PGBD4, PGBD5, PGCKA1, PGD, PGF, PGGHG, PGGT1B,
PGK1, PGLS, PGLYRP2, PGM1, PGM2, PGM2L1, PGM3, PGP, PGPEP1, PGR, PGRMC1, PGRMC2, PGS1, PHACTR1, PHACTR2, PHACTR4, PHAF1, PHAX, PHB1, PHB2, PHC1, PHC2, PHC3, PHETA1, PHF1,
PHF10, PHF11, PHF12, PHF13, PHF14, PHF19, PHF2, PHF20, PHF20L1, PHF21A, PHF21B, PHF23, PHF24, PHF3, PHF5A, PHF6, PHF7, PHF8, PHGDH, PHGR1, PHIP, PHKA1, PHKA2, PHKB, PHKG1
